NLS-dependent protein nuclear import complex
Xenopus tropicalis, Gene Ontology annotations

A dimer consisting of an alpha and a beta-subunit that imports proteins with an NLS into the nucleus through a nuclear pore.

Identifier: GO:0042564
Parent terms: is a nucleocytoplasmic transport complex
Aspect: cellular component
Evidence codes: IBA biological aspect of ancestor

Genes annotated directly: part of, IBA (5):
kpna1, kpna2, kpna3, kpna4, kpna7
